Organism: Caenorhabditis elegans
Source: WormEnrichr library GO Biological Process 2018
Set type: genes annotated to a Gene Ontology biological process

Genes (24):
- cdk-7 (Cyclin-dependent kinase 7)
- ceh-37 (Homeobox domain-containing protein;Homeobox protein ceh-37)
- cfim-1 (Cleavage and polyadenylation specificity factor subunit 5)
- cgh-1 (ATP-dependent RNA helicase cgh-1)
- clpf-1 (Clp1 C-terminal domain-containing protein;Protein clpf-1)
- cpsf-1 (Cleavage/polyadenylation specificity factor A subunit C-terminal domain-containing protein;putative cleavage and polyadenylation specificity factor subunit 1)
- csr-1 (Piwi domain-containing protein)
- dcs-1 (5'-(N(7)-methyl 5'-triphosphoguanosine)-;m7GpppX diphosphatase)
- dis-3 (putative exosome complex exonuclease RRP44)
- disl-2 (DIS3-like exonuclease 2)
- F18H3.4 (Lebercilin domain-containing protein)
- fox-1 (Sex determination protein fox-1)
- lin-41 (Protein lin-41)
- pab-1 (Polyadenylate-binding protein)
- parn-1 (3'-5' exoribonuclease parn-1)
- pcf-11 (CID domain-containing protein;Polyadenylation and cleavage factor homolog 11)
- pfs-2 (pre-mRNA 3' end processing protein pfs-2)
- puf-6 (Pumilio domain-containing protein 6)
- puf-9 (PUM-HD domain-containing protein)
- R05D3.8 (Putative RNA-binding protein R05D3.8)
- spt-4 (Transcription elongation factor SPT4)
- spt-5 (Transcription elongation factor SPT5)
- suf-1 (Suppressor of forked domain-containing protein)
- unc-75 (RRM domain-containing protein)

Gene set: mRNA metabolic process (GO:0016071)
